# Hyperammonaemia

Organism: Homo sapiens
Source: PanelApp Australia gene panels (green: diagnostic grade; amber: borderline; red: low evidence)

This panel contains genes associated with urea cycle disorders and other metabolic conditions that cause hyperammonaemia. With thanks to Genomics England PanelApp for the original design of this panel.

Genes on the panel (43):
- DBT (dihydrolipoamide branched chain transacylase E2): green, (biallelic; Maple syrup urine disease, type II	248600)
- SLC22A5 (solute carrier family 22 member 5): green, (biallelic; Propionicacidemia	606054)
- PCCB (propionyl-CoA carboxylase subunit beta): green, (biallelic; Propionicacidemia 606054)
- PCCA (propionyl-CoA carboxylase subunit alpha): green, (biallelic; Propionicacidemia 606054)
- PC (pyruvate carboxylase): green, (biallelic; Pyruvate carboxylase deficiency 266150)
- ASS1 (argininosuccinate synthase 1): green, (biallelic; Citrullinemia	215700) PMID:2358466
- CPT2 (carnitine palmitoyltransferase 2): green, (biallelic; CPT deficiency, hepatic, type II 600649; CPT II deficiency, lethal neonatal 608836)
- SLC25A15 (solute carrier family 25 member 15): green, (biallelic; Hyperornithinemia-hyperammonemia-homocitrullinemia syndrome, 238970)
- ASL (argininosuccinate lyase): green, (biallelic; Argininosuccinic aciduria	207900) PMID:2263616 PMID:12408190
- MLYCD (malonyl-CoA decarboxylase): green, (biallelic; Malonyl-CoA decarboxylase deficiency	248360; malonic aciduria) PMID:10455107 PMID:10417274
- HMGCL (3-hydroxy-3-methylglutaryl-CoA lyase): green, (biallelic)
- MMUT (methylmalonyl-CoA mutase): green, (biallelic; Methylmalonic aciduria, mut(0) type 251000)
- SERAC1 (serine active site containing 1): green, (biallelic; MEGDHEL syndrome; MEGDEL syndrome) PMID:27604308 PMID:28482397
- IVD (isovaleryl-CoA dehydrogenase): green, (biallelic; Isovaleric acidaemia, MIM# 243500) PMID:23063737 PMID:26018748
- SLC7A7 (solute carrier family 7 member 7): green, (biallelic; Lysinuric protein intolerance 222700) PMID:10080182 PMID:18716612
- ARG1 (arginase 1): green, (biallelic; Argininemia 207800)
- BCKDHA (branched chain keto acid dehydrogenase E1 subunit alpha): green, (biallelic; Maple syrup urine disease, type Ia	248600)
- OAT (ornithine aminotransferase): red, (biallelic; Gyrate atrophy of choroid and retina with or without ornithinemia	258870) PMID:33068755 PMID:1618792
- HLCS (holocarboxylase synthetase): green, (biallelic; Holocarboxylase synthetase deficiency	253270)
- ETFDH (electron transfer flavoprotein dehydrogenase): green, (biallelic; Glutaric acidemia IIC	231680)
- ETFB (electron transfer flavoprotein subunit beta): green, (biallelic; Glutaric acidemia IIB	231680) PMID:27081516
- ETFA (electron transfer flavoprotein subunit alpha): green, (biallelic; Glutaric acidemia IIA	231680)
- ACADVL (acyl-CoA dehydrogenase very long chain): green, (biallelic; VLCAD deficiency	201475)
- SLC25A20 (solute carrier family 25 member 20): green, (biallelic; Carnitine-acylcarnitine translocase deficiency 212138)
- TMEM70 (transmembrane protein 70): green, (biallelic; Mitochondrial complex V (ATP synthase) deficiency, nuclear type 2	614052) PMID:26550569 PMID:21147908
- HADHA (hydroxyacyl-CoA dehydrogenase trifunctional multienzyme complex subunit alpha): green, (biallelic; Trifunctional protein deficiency 609015)
- MMAB (metabolism of cobalamin associated B): green, (biallelic; Methylmalonic aciduria, vitamin B12-responsive, due to defect in synthesis of adenosylcobalamin, cblB complementation type 251110)
- OTC (ornithine transcarbamylase): green, (x-linked; Ornithine transcarbamylase deficiency, 311250) PMID:2983225
- CPS1 (carbamoyl-phosphate synthase 1): green, (biallelic; Carbamoylphosphate synthetase I deficiency	237300)
- BCKDHB (branched chain keto acid dehydrogenase E1 subunit beta): green, (biallelic; Maple syrup urine disease, type Ib	248600)
- CA5A (carbonic anhydrase 5A): green, (biallelic; Hyperammonemia due to carbonic anhydrase VA deficiency	615751) PMID:24530203
- SLC25A36 (solute carrier family 25 member 36): green, (biallelic; Hyperinsulinemic hypoglycemia, familial, 8 - MIM#620211) PMID:34971397 PMID:34576089
- HADHB (hydroxyacyl-CoA dehydrogenase trifunctional multienzyme complex subunit beta): green, (biallelic; Trifunctional protein deficiency 609015)
- MMAA (metabolism of cobalamin associated A): green, (biallelic; Methylmalonic aciduria, vitamin B12-responsive 251100) PMID:15523652 PMID:12438653
- ACADM (acyl-CoA dehydrogenase medium chain): green, (biallelic; Acyl-CoA dehydrogenase, medium chain, deficiency of	201450)
- GLUD1 (glutamate dehydrogenase 1): green, (monoallelic; Hyperinsulinism-hyperammonemia syndrome, 606762) PMID:11214910 PMID:10636977
- AUH (AU RNA binding methylglutaconyl-CoA hydratase): green, (biallelic; 3-methylglutaconic aciduria, type I	250950)
- PYGM (glycogen phosphorylase, muscle associated): green, (biallelic; McArdle disease 232600)
- POLG (DNA polymerase gamma, catalytic subunit): green, (biallelic; Mitochondrial DNA depletion syndrome 4A (Alpers type)	203700)
- NAGS (N-acetylglutamate synthase): green, (biallelic; N-acetylglutamate synthase deficiency	237310)
- ALDH18A1 (aldehyde dehydrogenase 18 family member A1): green, (biallelic; Cutis laxa, autosomal recessive, type IIIA (Delta-1-pyrroline 5 carboxylic acid synthetase deficiency) 219150) PMID:24767728 PMID:11092761
- SLC25A13 (solute carrier family 25 member 13): green, (biallelic; Citrullinemia, adult-onset type II 603471)
- CPT1A (carnitine palmitoyltransferase 1A): green, (biallelic; CPT deficiency, hepatic, type IA	255120)

Parent terms: is a Metabolic disorders
